# PMC12531073-DataSheet2.pdf-0-TP53_TP53

Organism: Homo sapiens
Source: Harmonizome dataset Rummagene Transcription Factor Associations 2026
Set type: transcription factor
Association: gene-transcription factor associations from automated text-mining of biomedical literature
Measurement: association by text-mining

Genes (12):
FBXW7 BRCA2 CDKN2A EGFR MLH1 ATM ERBB2 MAPK1 MAP2K1 PTPN11 SMAD4 KRAS

Study: PMC12531073
